pronounced
Homo sapiens, Harmonizome dataset GeneRIF Biological Term Annotations

Set type: biological term
Association: gene-biological term associations from literature-supported statements describing functions of genes
Measurement: association by literature curation

Genes (211):
ABCA1, ABCB1, ABCG2, ADRB2, AGER, AGTR1, AHR, AIM2, ALDH2, AMH, APOE, APP, ARHGEF1, ATP7B, BCL2, BDKRB2, BGLAP, BIRC5, BMI1, BMX, BRAF, CACNA1A, CALML5, CCR2, CCR3,
CCR5, CD163, CD46, CDC25A, CDC25B, CDH16, CFH, CFTR, CLCN1, CNR1, COL1A1, COMT, COX10, COX15, CRHBP, CRHR2, CRP, CST3, CTSD, CXCL8, CYP1A1, CYP2A6, CYP2B6, CYP2D6, CYP4A11,
DDIT3, DEFB4A, DMPK, DNMT3A, DNMT3B, DPP4, DRD2, EDN1, EGFR, ENAM, ENG, ERCC5, F2R, F7, FADS1, FAS, FBLN1, FBN1, FCER2, FCGR3A, FERMT3, FGFR2, FH, FLNA, FLT1,
FOXP3, FTO, GABRB2, GABRB3, GALNT1, GALNT10, GALNT2, GATA3, GH1, GHRL, GNA12, GNA13, GP1BA, GPX1, GRPR, GSTP1, HBA1, HDAC11, HDAC9, HLA-B, HLA-DRB1, HLA-DRB3, HMOX1, HNRNPA2B1, HSD17B10,
HSPA1A, HSPA5, HSPB1, HSPD1, HTR1A, HTR2C, IAPP, ICAM2, IFNL3, IFT140, IGFBP1, IGFBP2, IGFBP3, IL12B, IL17A, IL1B, IL1RN, IL5RA, IL6, ITGA2B, ITGB3, KDR, KL, KRT1, LAMC2,
LAMP1, LAMP2, LDB3, LEP, LRRK2, MAOA, MAP2K1, MAP2K2, MAPT, MATN1, MBTPS1, MDK, MECOM, MECP2, MIR221, MIR222, MTHFR, MYOZ2, NDP, NFAT5, NOD2, NOS3, NR0B2, NR3C1, OAS1,
OASL, PCSK9, PDGFRB, PDYN, PGF, PKM, PPARG, PRDX5, PROC, PTGDS, PTPN22, PTX3, RAB7A, RELA, RUNX2, RXRA, S100A2, S100A9, SCGB1A1, SDC2, SERPINE1, SFTPC, SH3KBP1, SIRT1, SLC5A1,
SLC6A3, SLC6A4, SLCO1B1, SLCO1B3, SNAI1, SOD1, SQSTM1, SRC, STAT5A, TF, TFF1, TGFB1, TGFBR1, TLR2, TLR3, TLR4, TLR9, TNF, TNFRSF11B, TNFSF10, TNNI3, TNNT3, TP53, TRIM5, TSC1,
TSPAN1, UCN, UCN2, UCN3, VEGFA, VWF, YBX1, YWHAE, ZEB1, ZFHX3, ZNF804A
